# phospholipid transport (GO:0015914)

Organism: Drosophila melanogaster
Source: FlyEnrichr library GO Biological Process GeneRIF
Set type: genes linked to the term through PubMed papers that mention both

Genes (10):
- 192347
- Arf1 (ADP ribosylation factor 1)
- DAT (Dopamine transporter)
- ninaE (neither inactivation nor afterpotential E)
- Pi4KIIIalpha (Phosphatidylinositol 4-kinase III alpha)
- Pten (Phosphatase and tensin homolog)
- rst (roughest)
- Sac1 (Sac1 phosphatase)
- trpl (transient receptor potential-like)
- Trpml (Transient receptor potential cation channel, mucolipin)
